# diabetic nephropathies

Organism: Homo sapiens
Source: Harmonizome dataset GAD Gene-Disease Associations
Set type: disease
Association: gene-disease associations curated from genetic association studies
Measurement: genetic association by data aggregation from genome-wide association and other genetic association studies

Genes (37):
ABCC4, AGER, CARS1, CERS6, CHN2, DNAH11, ELMO1, FABP2, FGF12, GAP43, KCNMA1, KRT2, LIMK2, MAP3K15, MAP3K5, MARCHF11, MS4A4A, MYO5B, NEGR1, NOS3, NRXN1, NRXN3, NTN1, PDE5A, PEX7,
PKD1L2, PRRC2A, RETREG1, RNF17, SASH1, SMYD3, TEX29, TMEM63C, TSBP1, WSCD1, ZNF202, ZNF622
